Organism: Bos taurus
Source: Gene Ontology annotations
Aspect: cellular component
Evidence codes: IBA biological aspect of ancestor; IEA electronic annotation; ISS sequence or structural similarity

Genes annotated directly (12):
- ORC2 (origin recognition complex subunit 2): is active in, IBA | located in, IEA
- SUV39H1 (SUV39H1 histone lysine methyltransferase): located in, IEA; ISS | is active in, ISS
- TOP2B (DNA topoisomerase II beta): colocalizes with, IEA
- PSIP1 (PC4 and SFRS1 interacting protein 1): located in, ISS
- H1-2 (H1.2 linker histone, cluster member): is active in, ISS; IEA
- CBX2 (chromobox 2): is active in, IBA | located in, IEA
- CNOT12 (CCR4-NOT transcription complex subunit 12): is active in, IBA | located in, IEA
- DNMT1 (DNA methyltransferase 1): is active in, ISS
- WDR76 (WD repeat domain 76): is active in, IBA
- SMARCAD1 (SWI/SNF-related, matrix-associated actin-dependent regulator of chromatin, subfamily a, containing DEAD/H box 1): located in, ISS
- UHRF1 (ubiquitin like with PHD and ring finger domains 1): located in, ISS; IEA
- ASB7 (ankyrin repeat and SOCS box containing 7): is active in, IBA; IEA

Genes annotated directly: located in, IEA (30):
A0A3Q1LMY1, A0A3Q1LTV2, ANAPC7, ATRX, BEND3, BMI1, CBX1, CBX3, CBX5, CBX6, CHD5, DNMT3A, DNMT3L, EME1, FOXC1, H2AZ1, HDAC1, KMT5C, LOC101904753, MBD2, MBD3, MORC2, RNF2, SALL1, SIRT1,
SUV39H2, TASOR, TCP1, TRIM28, UHRF2

Further genes annotated to more specific terms (25):
- BAZ1A (bromodomain adjacent to zinc finger domain 1A)
- BAZ1B (bromodomain adjacent to zinc finger domain 1B)
- CDKN2A (cyclin dependent kinase inhibitor 2A)
- CENPB (centromere protein B)
- CENPC (centromere protein C)
- EED (embryonic ectoderm development)
- G2E3 (G2/M-phase specific E3 ubiquitin protein ligase)
- HELLS (helicase, lymphoid specific)
- HMGA2 (high mobility group AT-hook 2)
- INCENP (inner centromere protein)
- KDM4A (lysine demethylase 4A)
- KDM4B (lysine demethylase 4B)
- LOC524768 (lysine-specific demethylase 4D)
- LRWD1 (leucine rich repeats and WD repeat domain containing 1)
- MACROH2A1 (macroH2A.1 histone)
- NOP53 (NOP53 ribosome biogenesis factor)
- PHC1 (polyhomeotic homolog 1)
- RING1 (ring finger protein 1)
- RRP8 (ribosomal RNA processing 8)
- SIRT6 (sirtuin 6)
- SMARCA5 (SWI/SNF related, matrix associated, actin dependent regulator of chromatin, subfamily a, member 5)
- SNAI1 (snail family transcriptional repressor 1)
- SUZ12 (SUZ12 polycomb repressive complex 2 subunit)
- ZNF512 (zinc finger protein 512)
- ZNF618 (zinc finger protein 618)

GO term: heterochromatin
A compact and highly condensed form of chromatin that is refractory to transcription.
Identifier: GO:0000792
Synonyms: transcriptionally inactive chromatin; transcriptionally silent chromatin
Parent terms: is a chromatin
Child terms with annotated genes: sex chromatin (5); pericentric heterochromatin (26); rDNA heterochromatin (4); senescence-associated heterochromatin focus (2)
